Relations of Homo sapiens OSBPL7 in curated interaction databases, through Pathway Commons

OSBPL7 interacts with APEX1 (BioGRID) [PMID 28986522]; CCDC85C (BioGRID) [PMID 33961781]; DDX39A (BioGRID) [PMID 32393512]; GABARAPL2 (BioGRID) [PMID 21669198]; HSPA8 (BioGRID) [PMID 33961781]; OSBPL3 (BioGRID) [PMID 33961781]; OSBPL6 (BioGRID) [PMID 33961781]; VAPA (BioGRID) [PMID 33961781]; YWHAG (BioGRID) [PMID 33961781].